Histapyrrodine H1-Antihistamine Action
Rattus norvegicus, SMPDB, Enrichment Map gene sets

Identifier: SMP0058732
Note: members projected from human orthologs

Genes (7):
Gnaq, Gnb1, Hrh1, Itpr1, Nfkb1, Plcb1, Prkcb
